Regulator (lncRNA or gene): SLC20A1 (solute carrier family 20 member 1)
Species: Homo sapiens
Database: LncTarD

Positively regulated targets (1):
- MMP3 (matrix metallopeptidase 3): Intervertebral disc degeneration, ceRNA(miR-31-5p), cell autophagy(+); PMID 31934214
